Gene list: fast
Species: Homo sapiens
Database: Harmonizome dataset GeneRIF Biological Term Annotations
Description: Abstaining from food. (Experimental Factor Ontology, EFO_0002756)
Set type: biological term
Association: gene-biological term associations from literature-supported statements describing functions of genes
Measurement: association by literature curation

Genes (168):
RAB35 KIR2DL5A NOS3 TACR1 TP53 MGMT NPPB CLCN2 FPR3 COLQ ETS1 FABP6 SRC HCN4 FGF8 CACNA1A FAS FGF21 ITGAL ORAI2 MAPK3 GSTP1 PDZK1 INS MYH2
HPR FCGR2B SNCA LILRB1 ACAN ORAI1 BRCA1 NPM1 SCN1B KCNA1 FASLG CYP1A2 TTK HES1 GNB3 TIA1 TNF PLOD1 ACE GCG MYH1 HSPA8 ANG TGFB1 BMP2
CSK HRAS CASP8 HBB C3 PARP1 HCN2 COL2A1 KCNIP4 CRYGS APOE SNRPA PEA15 ALB TNFRSF9 SLC26A5 IFNL3 ARF6 ORAI3 GHRL BMPR1B TERT FOS RAB25 TOP1
PLN CRYGD KCNA4 MED25 POLR2H SLC2A8 HBA1 STIM1 BCL3 ROCK1 TNNI3 SMN2 CXCL12 MAPK1 DMTN ABL1 MYBL2 BRCA2 CYP2A6 AGAP2 MYL11 PRL CAST LMNA GSTT1
BAX MAPT NAT2 DNASE1 HAX1 APOL1 ADH1C LPIN1 CYP3A4 COMP SCN3B LTA4H BID PPARG CFTR FSCN1 FLT3 MYH7 IGF1R DPP6 JUN IL1RAP MYH6 CHRNA1 VEGFA
CCR5 BMPR2 KRAS ADH1B CLCN1 KCNH2 HES5 IGF1 CACNA1E MYH4 SCN4A CD36 CHGA FASTK INSR THBS1 HTT ACP1 CYP21A2 HLA-B MMP12 LEP DPP10 BMPR1A ABCA4
EGFR LYNX1 CHRND NOTCH1 TNNI2 CYP2C8 TNNT3 ACTN3 KCNA5 PRKG2 HTR1A P2RX3 SOD1 SMN1 SLC4A4 GSTM1 SCN5A GJA1
